determination of bilateral symmetry
Mus musculus, Gene Ontology annotations

The establishment of an organism's body plan or part of an organism with respect to a single longitudinal plane. The pattern can either be symmetric, such that the halves are mirror images, or asymmetric where the pattern deviates from this symmetry.

Identifier: GO:0009855
Synonyms: determination of bilateral asymmetry
Parent terms: is a specification of symmetry
Child terms with annotated genes: determination of left/right symmetry (137); determination of dorsal/ventral asymmetry (7)
Aspect: biological process
Evidence codes: IMP mutant phenotype

Genes annotated directly (1):
- Aldh1a2 (aldehyde dehydrogenase family 1, subfamily A2): acts upstream of or within, IMP (occurs in head somite) PMID:15731404; IMP (occurs in trunk somite) PMID:15731404

Further genes annotated to more specific terms (142):
Nodal, Kdm2a, Foxf1, Dnaaf19, Dnai1, Ift172, Drc4, Cc2d2a, Aida, Drc1, Cirop, Tbx2, Sufu, Ap1b1, Mib1, Dnaaf3, Lbx1, Zic3, Mks1, Ripply2, Gja1, Pcsk6, Smo, Wnt5a, Disp1,
Ciroz, Pskh1, Vangl2, Galnt11, Pkd1l1, Pcsk5, Nkx3-2, Ift140, Foxn4, Ovol2, Tbx3, T, Enkur, Folr1, Dnai2, Sox17, Foxj1, Cfc1, Noto, Megf8, Hand1, Pierce1, Acvr2a, Dnaaf4, Tmem67,
Acvr1, Dnaaf11, Invs, Nbl1, Nme7, Cep290, Grem1, Nkx2-5, Tmem107, Ofd1, Smad2, Ift38, Setdb2, Tbx20, Nat8f5, Hand2, Acvr2b, Dnaaf1, Ift52, Odad2, Gata4, Pierce2, Dvl1, Mef2c, Psen1,
Ccdc39, Ccdc40, Stil, Foxh1, Smad3, Ihh, Daam2, Odad3, C2cd3, Notch1, Dpcd, Nek8, Asb2, Rfx3, Notch2, Fgf8, Rbpj, Kif3a, Arl13b, Hif1a, Dync2li1, Ift74, Ift88, Grem2, Mesp1,
Dand5, Dll1, Cited2, Srf, Nphp3, Tbc1d32, Wnt3a, Eng, Dync2h1, Rttn, Cfap45, Bicc1, Dnah11, Cfap53, Odad4, Fgf10, Cripto, Pkd2, Dvl2, Daw1, Dnaaf2, Cer1, Pitx2, Mmp21, Mapk8,
Lefty1, Tgif1, Alg5, Anks6, Tmed2, Cfap52, Map3k4, Mical2, Cnot3, Shh, Ift57, Aplnr, Tbx1, Rpgrip1l, Dnah5, Tgfbr2, Lrp6
